Curated Gene Ontology annotations of one organism
Evidence codes: ISS sequence or structural similarity

choline transmembrane transporter activity (molecular function, GO:0015220)
- Flvcr1 (Choline/ethanolamine transporter FLVCR1): enables, ISS

efflux transmembrane transporter activity (molecular function, GO:0015562)
- Xpr1 (Solute carrier family 53 member 1): enables, ISS

ethanolamine transmembrane transporter activity (molecular function, GO:0034228)
- Flvcr1: enables, ISS

heme transmembrane transporter activity (molecular function, GO:0015232)
- Flvcr1: enables, ISS

inositol hexakisphosphate binding (molecular function, GO:0000822)
- Xpr1: enables, ISS

phosphate transmembrane transporter activity (molecular function, GO:0005315)
- Xpr1: enables, ISS

heme export (biological process, GO:0097037)
- Flvcr1: involved in, ISS

intracellular phosphate ion homeostasis (biological process, GO:0030643)
- Xpr1: involved in, ISS

phosphate ion transmembrane transport (biological process, GO:0035435)
- Xpr1: involved in, ISS

phospholipid biosynthetic process (biological process, GO:0008654)
- Flvcr1: involved in, ISS

plasma membrane (cellular component, GO:0005886)
- Flvcr1: located in, ISS; is active in, ISS
- Xpr1: located in, ISS

proteasome core complex (cellular component, GO:0005839)
- Psmb9 (Proteasome subunit beta type-9): part of, ISS

proteasome core complex, beta-subunit complex (cellular component, GO:0019774)
- Psmb9: part of, ISS

spermatoproteasome complex (cellular component, GO:1990111)
- Psmb9: part of, ISS

Organism: Mus terricolor
